amidase activity
Aspergillus nidulans FGSC A4, Gene Ontology annotations

Catalysis of the reaction: a monocarboxylic acid amide + H2O = a monocarboxylate + NH4+.

Identifier: GO:0004040
Synonyms: acetamidase activity
Parent terms: is a hydrolase activity, acting on carbon-nitrogen (but not peptide) bonds, in linear amides
Child terms with annotated genes: asparaginase activity (2); nicotinamidase activity (1)
Aspect: molecular function
Evidence codes: IBA biological aspect of ancestor; IEA electronic annotation; ISO sequence orthology

Genes annotated directly (2):
- ANIA_09138 (putative acetamidase): enables, IBA; IEA
- gmdA (putative amidase gmdA): enables, IEA; ISO PMID:11848676

Genes annotated directly: enables, IEA (4):
- gmdB (general amidase GmdB)
- ANIA_02662 (uncharacterized protein)
- amdS
- ANIA_10210 (putative acetamidase)

Further genes annotated to more specific terms (3):
- ANIA_00300 (asparaginase ahrA)
- ANIA_03809 (uncharacterized protein)
- ANIA_08169 (protein apnA)
